Organism: Homo sapiens
Source: Harmonizome dataset GeneRIF Biological Term Annotations
Set type: biological term
Association: gene-biological term associations from literature-supported statements describing functions of genes
Measurement: association by literature curation

Genes (41):
ABCC11 ALDH1A1 APOD CALR CCR5 CD24 CD44 CXCL13 CXCR5 DLL4 ERBB2 ESR2 EZR FUT2 GHR GLI1 GSTM1 GSTP1 GSTT1 KRT17 KRT5 KRT75 LYVE1 MACROD1 MAPK8
MET MKI67 MMP9 MUC1 MYC NAT2 NEDD9 NUP88 PDPN PGF PGR PTGS2 RAB5A TGFB1 TP53 VEGFA

Gene list: axillary
